# immunodeficiency 12

Organism: Homo sapiens
Source: Rat Genome Database disease ontology annotations
Evidence codes: IAGP association of genotype and phenotype

A combined immunodeficiency characterized by decreased titers of specific antibodies and impaired T cells proliferative responses to mitogens that has material basis in homozygous or compound heterozygous mutation in the MALT1 gene on chromosome 18q21.32.

Genes annotated directly (1):
- MALT1 (MALT1 paracaspase): IAGP from ClinVar; IAGP from OMIM; IAGP from ClinVar PMID:16199547; 5 more

Identifier: DOID:0111988
Synonyms: combined immunodeficiency due to MALT1 deficiency; IMD12
Parent terms: is a autosomal recessive disease; is a combined immunodeficiency
